Bartter disease
Mus musculus, Rat Genome Database disease ontology annotations

A group of disorders caused by defective salt reabsorption in the ascending LOOP OF HENLE. It is characterized by severe salt-wasting, HYPOKALEMIA; HYPERCALCIURIA; metabolic ALKALOSIS, and hyper-reninemic HYPERALDOSTERONISM without HYPERTENSION. There are several subtypes including ones due to mutations in the renal specific SODIUM-POTASSIUM-CHLORIDE SYMPORTERS.

Identifier: DOID:445
Synonyms: aldosteronism with hyperplasia of the adrenal cortex; Bartter's Disease; Bartter's syndrome; Bartters Disease; Bartters syndrome; Bartter syndrome
Parent terms: is a monogenic disease; is a syndrome; is a primary hyperaldosteronism; is a renal tubular transport disease
Child terms with annotated genes: Bartter disease type 1 (1); Bartter disease type 2 (1); Bartter disease type 3 (2); Bartter disease type 4A (1); Bartter disease type 4b (3); Bartter disease type 5 (1); Autosomal Dominant Hypocalcemia, with Bartter Syndrome (1)
Evidence codes: IAGP association of genotype and phenotype; ISO sequence orthology

Genes annotated directly (7):
- Ren1 (renin 1 structural): ISO from CTD PMID:15976003
- Casr (calcium-sensing receptor): ISO from ClinVar
- Clcnkb (chloride channel, voltage-sensitive Kb): IAGP from MouseDO; ISO from CTD PMID:10561751; ISO from ClinVar PMID:10831588
- Kcnj1 (potassium inwardly-rectifying channel, subfamily J, member 1): ISO from CTD PMID:10561751; ISO from ClinVar PMID:10611379
- Bsnd (barttin CLCNK type accessory beta subunit): ISO from ClinVar PMID:11687798; ISO PMID:11687798
- Slc12a3 (solute carrier family 12, member 3): ISO from ClinVar PMID:16199547
- Slc12a1 (solute carrier family 12, member 1): ISO from CTD PMID:10561751; ISO from ClinVar PMID:16199547; ISO PMID:8640224

Further genes annotated to more specific terms (2):
- Clcnka (chloride channel, voltage-sensitive Ka)
- Maged2 (MAGE family member D2)
